# ZM 336372

Organism: Homo sapiens
Source: DSigDB
Evidence: PubChem bioassay activity

Targets (5):
- CYP1A2 (cytochrome P450 family 1 subfamily A member 2)
- CYP3A4 (cytochrome P450 family 3 subfamily A member 4): Potency 2.5119 uM
- EHMT2 (euchromatic histone lysine methyltransferase 2): Potency 14.1254 uM
- TDP1 (tyrosyl-DNA phosphodiesterase 1): Potency 29.8554 uM
- TP53 (tumor protein p53): Potency 7.9433 uM; Potency 12.5893 uM
